# mesenchymal stem cell maintenance involved in metanephric nephron morphogenesis (GO:0072309)

Organism: Mus musculus
Source: miEAA, GO Annotations indirect mature

microRNAs (4):
- mmu-miR-1192
- mmu-miR-26a-5p
- mmu-miR-3065-5p
- mmu-miR-495-3p
